# hyperlipidemia, combined, 1

Organism: Homo sapiens
Source: GenCC gene-disease validity submissions

Genes (1):
- USF1 (upstream transcription factor 1): limited (autosomal dominant, Ambry Genetics)

Identifier: MONDO:0011237
